dilated cardiomyopathy 1DD
Mus musculus, Alliance of Genome Resources disease annotations

A dilated cardiomyopathy that has material basis in mutation in the RBM20 gene on chromosome 10q25.

Identifier: DOID:0110447
Synonyms: CMD1DD; RBM20-related condition; RBM20-related disorders
Parent terms: is a autosomal dominant disease; is a dilated cardiomyopathy
Evidence codes: IEA electronic annotation; TAS traceable author statement

Associated genes (1):
- Rbm20 (RNA binding motif protein 20): implicated, TAS (Rbm20<em3Wguo>) PMID:35041844; TAS (Rbm20<em1Hide>) PMID:33110103 | implicated via orthology, IEA based on RBM20 (Hsa)
